Organism: Homo sapiens
Source: Probes & Drugs

Targets (6):
- SMN1 (survival of motor neuron 1, telomeric): biochemical pActivity 4.45
- POLB (DNA polymerase beta): biochemical pActivity 4.85
- SUPX: biochemical pActivity 5.21
- RORC (RAR related orphan receptor C): biochemical pActivity 4.85
- ESR1 (estrogen receptor 1): biochemical pActivity 5.32
- ALDH1A1 (aldehyde dehydrogenase 1 family member A1): biochemical pActivity 5.6

Compound: PD227350
